GO term: prenylcysteine catabolic process
Species: Arabidopsis thaliana
Database: Gene Ontology annotations
Description: The chemical reactions and pathways resulting in the breakdown of prenylcysteine, 3-methyl-2-buten-1-yl-cysteine, a derivative of the amino acid cysteine formed by the covalent addition of a prenyl residue.
Identifier: GO:0030328
Synonyms: prenylcysteine breakdown; prenylcysteine catabolism; prenylcysteine degradation
Parent terms: is a modified amino acid catabolic process
Aspect: biological process
Evidence codes: IEA electronic annotation

Genes annotated directly (1):
- FCLY (farnesylcysteine lyase): involved in, IEA
